# intrinsic apoptotic signaling pathway (GO:0097193)

Organism: Caenorhabditis elegans
Source: WormEnrichr library Coexpression Predicted GO Biological Process 2018
Set type: genes predicted for the term from their co-expression with genes already linked to it

Genes (124):
aap-1 air-1 aka-1 ani-2 apc-1 bath-42 C17G10.1 cas-2 cdc-25.1 cep-1 cku-70 clk-2 cpb-3 cyb-2.2 czw-1 dna-2 drp-1 dscc-1 dvc-1 ego-1 eri-1 erl-1 exo-1 F10B5.2 F26F2.7
F52C6.3 F56D2.2 fan-1 fem-3 fsn-1 gla-3 gld-3 glp-1 gon-14 gon-4 got-2.1 gro-1 him-1 him-3 hira-1 hop-1 hpr-17 htp-3 ima-1 ima-2 ints-2 inx-14 isw-1 K12D12.5 klp-19
met-2 mex-5 mex-6 mre-11 msh-2 msh-5 mtcu-1 mtg-1 mut-14 mut-7 natc-1 nfx-1 nish-1 nmy-2 nop-1 nos-1 npp-10 npp-15 npp-6 nprl-3 ntl-2.2 orc-1 pgap-1 pgs-1 plk-1
pold-1 polq-1 puf-6 rad-50 rad-51 rars-2 rbbp-5 rcor-1 rde-3 rga-3 rod-1 rpn-5 rpt-1 rrf-3 rtel-1 scc-1 sep-1 shq-1 smgl-2 snpc-1.2 spd-2 spd-5 spn-4 sun-1 swah-1
T12C9.7 T16G12.6 tbc-2 tbcd-1 tdpt-1 tim-1 tpp-2 tsen-54 uba-1 ufd-3 usip-1 usp-46 vps-39 vps-51 wee-1.3 wrn-1 xpf-1 zif-1 zipt-7.1 ZK973.1 ztf-8 zwl-1 zyg-11 zyg-9
